Triploidy syndrome
Homo sapiens, Enrichr library DisGeNET

Set type: genes associated with a disease
Resource: https://www.disgenet.org

Genes (42):
ACACA, AFP, BCL2, BMS1, CD19, CDKN1C, CEACAM3, CEACAM5, CEACAM7, CNTN2, CORO1A, EAF2, GAPDH, HTC2, IFNA2, KHDC3L, KRAS, KRT5, LGALS13, MICA, MUC16, MYCN, NBR1, NGFR, NLRP7,
NTRK1, OCM, PAPPA, PCDHB@, PDXP, PSG2, RASSF1, SNRPN, SRY, STATH, STS, TP53, TSPY1, TSPY10, TSPY3, TSPY4, XRCC1
